Organism: Xenopus tropicalis
Source: Gene Ontology annotations
Aspect: biological process
Evidence codes: IEA electronic annotation

Genes annotated directly (1):
- nos1 (nitric oxide synthase 1): acts upstream of or within, IEA

Further genes annotated to more specific terms (42):
- avpr1a (arginine vasopressin receptor 1A)
- casq2 (calsequestrin 2)
- fkbp1a (FKBP prolyl isomerase 1A)
- cacna1s (calcium channel, voltage-dependent, L type, alpha 1S subunit)
- tnni3k (TNNI3 interacting kinase)
- rnf207 (ring finger protein 207)
- tbxa2r (thromboxane A2 receptor)
- edn2 (endothelin 2)
- scn3b (sodium channel, voltage gated, type III beta subunit)
- avpr2c (arginine vasopressin receptor 2C)
- gja5 (gap junction protein alpha 5)
- hrh2 (histamine receptor H2)
- edn3 (endothelin-3)
- adra1a (adrenoceptor alpha 1A)
- kcnh2 (potassium channel, voltage gated eag related subfamily H, member 2)
- pln (phospholamban)
- LOC101733812 (type-1 angiotensin II receptor)
- adrb1 (adrenoceptor beta 1)
- hrh1 (histamine receptor H1)
- avpr1b (arginine vasopressin receptor 1B)
- adm (adrenomedullin)
- scn2b (sodium voltage-gated channel beta subunit 2)
- adra1d (adrenoceptor alpha 1D)
- adra1b (adrenoceptor alpha 1B)
- avpr2 (arginine vasopressin receptor 2)
- tmem65 (transmembrane protein 65)
- LOC100496654 (uncharacterized LOC100496654)
- agtr1 (angiotensin II receptor type 1)
- scn5a (sodium channel, voltage gated, type V alpha subunit)
- htr1a (5-hydroxytryptamine (serotonin) receptor 1A, G protein-coupled)
- adra2c (adrenoceptor alpha 2C)
- cacna1c (calcium channel, voltage-dependent, L type, alpha 1C subunit)
- chrm2 (cholinergic receptor, muscarinic 2)
- oxtr (oxytocin receptor)
- atp2a2 (ATPase, Ca++ transporting, cardiac muscle, slow twitch 2)
- scn4b (sodium voltage-gated channel beta subunit 4)
- kcne1 (potassium channel, voltage gated subfamily E regulatory beta subunit 1)
- scn1b (sodium channel, voltage gated, type I beta subunit)
- fkbp1b (FKBP prolyl isomerase 1B)
- kcnh6 (potassium channel, voltage gated eag related subfamily H, member 6)
- edn1 (endothelin 1)
- gper1 (G protein-coupled estrogen receptor 1)

GO term: regulation of blood circulation
Any process that modulates the frequency, rate or extent of blood circulation.
Identifier: GO:1903522
Parent terms: is a regulation of system process
Regulates: regulates blood circulation
Child terms with annotated genes: regulation of heart contraction (25); regulation of vasoconstriction (19); negative regulation of blood circulation (1); positive regulation of blood circulation (2)
